Organism: Homo sapiens
Source: Harmonizome dataset DISEASES Curated Gene-Disease Association Evidence Scores
Set type: disease
Association: gene-disease associations by integrating evidence from manual literature curation
Measurement: association by literature curation

Genes (24):
- BANK1 (B cell scaffold protein with ankyrin repeats 1)
- C4A (complement C4A (Chido/Rodgers blood group))
- C4B (complement C4B (Chido/Rodgers blood group))
- CR2 (complement C3d receptor 2)
- CRP (C-reactive protein)
- CTLA4 (cytotoxic T-lymphocyte associated protein 4)
- DNASE1 (deoxyribonuclease 1)
- DNASE1L3 (deoxyribonuclease 1L3)
- FCGR2B (Fc gamma receptor IIb)
- IRF5 (interferon regulatory factor 5)
- ITGAM (integrin subunit alpha M)
- LTK (leukocyte receptor tyrosine kinase)
- NCF2 (neutrophil cytosolic factor 2)
- PDCD1 (programmed cell death 1)
- PTPN22 (protein tyrosine phosphatase non-receptor type 22)
- RASGRP1 (RAS guanyl releasing protein 1)
- RIPK1 (receptor interacting serine/threonine kinase 1)
- STAT4 (signal transducer and activator of transcription 4)
- TLR5 (toll like receptor 5)
- TNFAIP3 (TNF alpha induced protein 3)
- TNFSF4 (TNF superfamily member 4)
- TREX1 (three prime repair exonuclease 1)
- XRCC5 (X-ray repair cross complementing 5)
- XRCC6 (X-ray repair cross complementing 6)

Gene set: lupus erythematosus
